Organism: Homo sapiens
Source: miEAA, NPInter mature

microRNAs (1):
hsa-miR-106a-3p

microRNA set: STK4-AS1
